Organism: Homo sapiens
Source: Harmonizome dataset Pathway Commons Protein-Protein Interactions
Set type: interacting protein
Association: protein-protein associations from low-throughput or high-throughput protein-protein interaction data
Measurement: association by data aggregation

Genes (134):
LMNA, HSPA5, DHX9, KRT9, MYO6, SCD, SLC25A6, POLG, TCF7L2, HLTF, HELLS, TMEM33, HSPA6, SLC2A1, RAB13, SUMO1, DDX41, MYBBP1A, SUN2, SLC25A5, ATM, NUCLEOLIN, KDM1A, ENOX2, TECR,
TRIM28, STAT3, SLC16A3, CEBPZ, SLC25A3, MYO1B, HDAC1, ALB, AGPAT5, LRPPRC, INTS6, EP300, SLC27A4, RHOT2, UBA52, HNRNPU, SLC25A4, NOLC1, DHCR7, KAT2A, MSH6, AKAP8, XRCC6, GPD2, HSPA9,
ZNF316, GPAM, ADGRF5, HDAC4, NUMA1, NDUFS1, RPS27L, ACADS, ALPI, PCLO, DDB1, TRIM23, IMPA1, CTNNB1, CTNNA1, ATAD3A, TNXB, NUP98, CAVIN1, PARP1, DDX21, SUMO2, PGAP1, DHX33, DOCK8,
PRKDC, AFG3L2, EFTUD2, KRT1, MSH2, GTPBP2, STT3A, NAT10, ZC3H11A, L3MBTL3, MATR3, RXRG, SMARCA1, SMPD4, CPT1A, AHCTF1, RBSN, SFMBT1, INTS3, XRCC5, WRN, ZNF300, E2F3, SLC25A10, ZBED4,
CCDC9, MYO1C, HADHA, ITGB1, RB1, RHOT1, LBR, IMMT, KRT14, SHOC2, INTS5, UBC, SP1, PMM1, CLASP1, TCERG1, NOTCH3, NUP205, EEF1A1, NOC2L, ATP1A1, NUP93, ELAVL1, HDAC3, NOC4L,
RPS3, NCAPG, TP53, RFC1, TFRC, NPLOC4, ATP2A2, SEC61A1, TRRAP

Gene set: ZNF148
zinc finger protein 148.  (NCBI Entrez Gene Database, 7707)
Link: http://www.ncbi.nlm.nih.gov/gene/7707
